Organism: Mus musculus
Source: miEAA, miRWalk GO mature

microRNAs (3):
mmu-miR-149-5p, mmu-miR-15a-5p, mmu-miR-362-5p

microRNA set: GO0006004 fucose metabolic process
